Organism: Homo sapiens
Source: Harmonizome dataset Pathway Commons Protein-Protein Interactions
Set type: interacting protein
Association: protein-protein associations from low-throughput or high-throughput protein-protein interaction data
Measurement: association by data aggregation

Genes (70):
ACTN2, AJUBA, AKAP9, ATF1, ATF2, BCL3, CAMK2A, CAMK2B, CAMK2D, CAMK2G, CHUK, CREB1, CREBBP, CTNNB1, DLG4, E2F1, E2F2, E2F3, E2F4, ELK1, EP300, ERBB2, ERCC3, ESR1, ESX1,
GRB2, GRIN1, GRIN2A, GRIN2B, GRIN2C, GRIN2D, GTF2B, H3-4, HDAC3, IKBKB, JUN, KAT5, KLF2, MAP3K1, MAPT, MBD1, MBD2, MBD3, MECP2, MED1, MYC, MYCN, NCOA3, NCOR1, NCOR2,
NEFL, NFKB1, ORC2, PIAS2, PML, POLR2A, RB1, RBL2, RELA, RUVBL1, RUVBL2, SP1, SRF, TAB2, TAF1, UBE2D1, XRCC5, YWHAE, ZBTB17, ZBTB33

Gene set: SLC1A2
solute carrier family 1 (glial high affinity glutamate transporter), member 2. This gene encodes a member of a family of solute transporter proteins. The membrane-bound protein is the principal transporter that clears the excitatory neurotransmitter glutamate from the extracellular space at synapses in the central nervous system. Glutamate clearance is necessary for proper synaptic activation and to prevent neuronal damage from excessive activation of glutamate receptors. Mutations in and decreased expression of this protein are associated with amyotrophic lateral sclerosis. Alternatively spliced transcript variants of this gene have been identified. [provided by RefSeq, Sep 2010] (NCBI Entrez Gene Database, 6506)
Link: http://www.ncbi.nlm.nih.gov/gene/6506
